Organism: Canis lupus familiaris
Source: Gene Ontology annotations
Aspect: biological process
Evidence codes: IEA electronic annotation

Genes annotated directly (2):
- LGALS3 (galectin 3): involved in, IEA
- PRKD2 (protein kinase D2): involved in, IEA

Further genes annotated to more specific terms (10):
A0A8I3MYY9, BBC3, BMP4, FADD, LOC119874625, PDCD1, PERP, PRELID1, ST3GAL1, TSC22D3

GO term: regulation of T cell apoptotic process
Any process that modulates the occurrence or rate of T cell death by apoptotic process.
Identifier: GO:0070232
Synonyms: regulation of programmed cell death of T cells by apoptosis; regulation of T lymphocyte apoptosis; regulation of T-cell apoptosis; regulation of T-lymphocyte apoptosis
Parent terms: is a regulation of lymphocyte apoptotic process
Regulates: regulates T cell apoptotic process
Child terms with annotated genes: negative regulation of T cell apoptotic process (6); positive regulation of T cell apoptotic process (4); regulation of activation-induced cell death of T cells (2); regulation of thymocyte apoptotic process (3); regulation of activated CD8-positive, alpha-beta T cell apoptotic process (1)
